Transcription factor: SIX4 (SIX homeobox 4)
Species: Homo sapiens
Database: ChEA3 tissue library, retina
Content: genes co-expressed with the factor in samples of this tissue

Co-expressed genes (300):
FAM114A1, SIX1, REEP3, STK17B, AHRR, SEC24D, CREB3L1, RP11-686D22.3, EMP3, CREB3L2, TWSG1, EHD2, LAMC1, GBP3, KDELR2, GPX8, PCYT1A, RRBP1, RUNX2, RAB13, SH3BGRL3, RARG, NMI, ITGB1, VEGFC,
LGALS1, RHBDF1, TICAM2, CAV1, CALU, ZCCHC24, DOK1, FHL3, CLMP, CSF1, ANTXR2, ANXA5, ARHGAP18, CD44, TNFRSF1A, AK5, SYNJ2, RSU1, KLHL5, DCBLD1, SOCS1, CBLN3, SH3BP4, POGLUT3, AL022067.1,
VCL, CNN2, COL12A1, UGDH, RHOA, ARF4, PARVA, IKBKE, DAB2, ANO10, PML, MXRA8, CAVIN1, ADAM9, ARCN1, TGFBR2, MGST1, TRIM5, EIF2AK4, C11orf24, GBP1, HYCC1, FAM20C, SRPX2, RP11-686D22.7,
STT3A, LAMB1, CAPN2, STARD5, TMEM263, KDELR3, MAPKAPK2, WNT5A, TAX1BP3, RAB43, QSOX1, PRR16, ECM1, ILK, SEC61A1, PLIN3, MCU, ALCAM, ACO1, TRAM2, TLN1, COPG1, PLAT, HIC1, TSLIG3A,
LPAR1, DSEL, RAB34, CALHM2, TOR4A, BCL10, BAG3, FOXD1, OLFML2A, SPMAP2L, TMEM171, ABCC1, VEPH1, FAH, SLC25A43, NAT1, MYOF, TGFB1I1, SH3RF1, SURF4, TP53, DAP, RWDD2B, HTR7P1, B3GNT9,
LPCAT2, ZMPSTE24, ANXA2, ANXA11, CCDC71L, SUCLG2, MSN, KCNK2, GLT8D2, CASP1, CD99, GLIS1, COPZ2, DEGS1, LMNA, MSRB3, DDR2, HEBP1, CDC42EP3, TNFRSF10D, LIMS1, LAMP1, BNC2, NEXN, SEPTIN9,
CAST, ZNF703, TRIM16, GJD3, SH3KBP1, ELK3, UACA, UBA7, GNG12, GNPNAT1, ARPC2, HDLBP, TPM2, AXL, TAF13, HEXIM1, NACC1, GGN, SKI, PARP4, NTN4, FLOT1, PI4K2B, SYNC, AC108463.2,
SNAI1, TEAD3, NR3C1, CDK2AP1, TAGLN2, EVA1B, RNPEP, TMEM256-PLSCR3, MGAT2, WWC3, UCN2, TNS3, CMTM7, PDGFC, SERTAD3, ISG15, SEC13, BTN3A3, SERPINH1, CHPF2, DPYD, ARHGDIA, ARSJ, TPM4, INHBA,
TP53I3, TSTD3P, LRP10, NRBF2, SFRP1, AC093616.4, LRRC8E, RASL11A, CDC42EP5, CCDC102A, FAM86DP, MRC2, TM4SF1, RIN3, TWIST1, GPAT3, TPI1P2, ZNF575, RAI14, PMS2P10, CLIC4, FKBP9, ZYX, SIPA1, STEAP3,
TNFRSF10B, GTF2E2, SYDE1, SYPL1, PALLD, HHEX, SLC7A11, CCDC192, ZDHHC7, ARPC4, FCRLB, DNAJC25-GNG10, COPB2, ITGA5, KIF1C, PTGES3P1, VAMP3, REXO2, DLC1, NIBAN2, RRAS, TBXA2R, MMP2, TWIST2, RAB43P1,
IFNWP19, BAX, IKBIP, PDLIM1, SWAP70, FAM120A, GNAI2, SPATS2L, MYLK, G6PD, MVP, TRIOBP, ERLIN1, MAP7D3, FRMD6, POFUT2, ISY1-RAB43, RAVER1, LIPA, CYFIP1, MARVELD1, EDEM1, GLIPR1, PDCD1LG2, PLSCR1,
VAMP5, SHKBP1, CSPG4, PRSS23, ELOVL1, CBR3, HRH1, SPATC1L, ATL3, IQGAP1, UBE2J2, GLTP, SLC30A7, HTATSF1P2, FUT8, SEC31A, CHP1, PXDN, PTPN14, RUNX1, SRPX, MMP14, RIN1, ICAM3, NANS
